# Cleft Palate

Organism: Homo sapiens
Source: DisGeNET, all sources
Class: Congenital Abnormality

Score 0.3 or more (81):
- SATB2 (SATB homeobox 2)
- IRF6 (interferon regulatory factor 6)
- COL2A1 (collagen type II alpha 1 chain)
- NEDD4L (NEDD4 like E3 ubiquitin protein ligase)
- MSX1 (msh homeobox 1)
- FOXE1 (forkhead box E1)
- TBX22 (T-box transcription factor 22)
- TBX1 (T-box transcription factor 1)
- FGFR1 (fibroblast growth factor receptor 1)
- TP63 (tumor protein p63)
- FGFR2 (fibroblast growth factor receptor 2)
- MEIS2 (Meis homeobox 2)
- COL11A2 (collagen type XI alpha 2 chain)
- SOX9 (SRY-box transcription factor 9)
- COL11A1 (collagen type XI alpha 1 chain)
- EDN1 (endothelin 1)
- FOXC2 (forkhead box C2)
- HOXA2 (homeobox A2)
- RPL5 (ribosomal protein L5)
- RBM10 (RNA binding motif protein 10)
- KIF7 (kinesin family member 7)
- COL9A1 (collagen type IX alpha 1 chain)
- COL9A2 (collagen type IX alpha 2 chain)
- COL9A3 (collagen type IX alpha 3 chain)
- ATN1 (atrophin 1)
- EDNRA (endothelin receptor type A)
- FGF8 (fibroblast growth factor 8)
- FGF9 (fibroblast growth factor 9)
- FGFR3 (fibroblast growth factor receptor 3)
- GNAI3 (G protein subunit alpha i3)
- KCNJ2 (potassium inwardly rectifying channel subfamily J member 2)
- PLCB4 (phospholipase C beta 4)
- PTCH1 (patched 1)
- RPL11 (ribosomal protein L11)
- RPS26 (ribosomal protein S26)
- RPS28 (ribosomal protein S28)
- SNRPB (small nuclear ribonucleoprotein polypeptides B and B1)
- CASK (calcium/calmodulin dependent serine protein kinase)
- TXNL4A (thioredoxin like 4A)
- TGDS (TDP-glucose 4,6-dehydratase)
- TMCO1 (transmembrane and coiled-coil domains 1)
- SELENOI (selenoprotein I)
- TSR2 (TSR2 ribosome maturation factor)
- AMER1 (APC membrane recruitment protein 1)
- TGFB3 (transforming growth factor beta 3)
- BMP2 (bone morphogenetic protein 2)
- FGF10 (fibroblast growth factor 10)
- SUMO1 (small ubiquitin like modifier 1)
- MTR (5-methyltetrahydrofolate-homocysteine methyltransferase)
- RYK (receptor like tyrosine kinase)
- TGFB1 (transforming growth factor beta 1)
- TYMS (thymidylate synthetase)
- CBFB (core-binding factor subunit beta)
- CHD1 (chromodomain helicase DNA binding protein 1)
- CHUK (component of inhibitor of nuclear factor kappa B kinase complex)
- CTNND1 (catenin delta 1)
- DLG1 (discs large MAGUK scaffold protein 1)
- EGF (epidermal growth factor)
- FGF2 (fibroblast growth factor 2)
- FGF3 (fibroblast growth factor 3)
- FGF7 (fibroblast growth factor 7)
- MNT (MAX network transcriptional repressor)
- MYC (MYC proto-oncogene, bHLH transcription factor)
- NOS3 (nitric oxide synthase 3)
- PDGFRA (platelet derived growth factor receptor alpha)
- PGM1 (phosphoglucomutase 1)
- RARG (retinoic acid receptor gamma)
- SIM2 (SIM bHLH transcription factor 2)
- SLC19A1 (solute carrier family 19 member 1)
- TGFB2 (transforming growth factor beta 2)
- FZD4 (frizzled class receptor 4)
- ARHGAP29 (Rho GTPase activating protein 29)
- EIF4A3 (eukaryotic translation initiation factor 4A3)
- SPRY2 (sprouty RTK signaling antagonist 2)
- MTHFS (methenyltetrahydrofolate synthetase)
- NMNAT2 (nicotinamide nucleotide adenylyltransferase 2)
- MED13L (mediator complex subunit 13L)
- BHMT2 (betaine--homocysteine S-methyltransferase 2)
- INTS1 (integrator complex subunit 1)
- BNC2 (basonuclin zinc finger protein 2)
- ACBD5 (acyl-CoA binding domain containing 5)

Score 0.1 to 0.3 (404):
GOLGB1, GRHL3, NECTIN1, SOX11, ABCA4, RUNX2, FGD1, GAS1, GLI2, SMAD3, PAX3, RPS19, STAT3, TCOF1, TFAP2A, TWIST1, KDM6A, KAT6A, SMC1A, MAFB, VAX1, CILK1, PHF8, CHD7, SMOC1,
LOXL3, ACTB, ACTG2, ALX3, ARCN1, ARVCF, ATP6V1B2, ATR, ATRX, BCR, BRCA1, BRCA2, BUB1, BUB1B, CENPF, CHN1, CHRNA1, CHRND, CHRNG, CLK3, COL8A1, COMT, CRKL, CTBP1, DCC,
DHCR7, DHCR24, DHODH, SLC26A2, DUSP6, DVL3, EFNB1, EIF2S3, ERCC4, EYA1, FANCA, FANCC, FANCD2, FANCE, FANCB, FANCF, FANCG, FKTN, GPC4, FLII, FLNA, FLNB, GATA1, GATA3, GJA1,
GJB2, GPC3, GLI3, GNAO1, GNB1, GNRH1, GNRHR, GP1BB, MKNK2, NRG1, HNRNPK, HOXD13, HSPG2, IGBP1, INPPL1, ANOS1, KCNA1, KCNH1, KISS1, LETM1, LFNG, LMX1B, MEOX1, MID1, KMT2A,
MSX2, MUSK, MYH3, MYOD1, NBN, NEB, NEK1, NEUROD2, NID1, NODAL, NOTCH2, NPHP1, NUP88, ORC1, OTX2, PRKN, PAX7, PDE6D, PEX7, PRRX1, PPP3CA, MAPK1, MASP1, PTPN11, PEX2,
PEX5, RAD21, RAD51, RAD51C, RAP1A, RAP1B, RAPSN, RB1, DPF2, RET, REV3L, RPL15, RPL18, RPL26, RPL27, RPL35A, RPS7, RPS10, RPS15A, RPS17, RPS23, RPS24, RPS27, RPS29, RREB1,
SCN2A, SHH, SIX1, SIX3, SMARCA4, SMARCB1, SMARCC2, SMARCE1, SMS, SON, SOX2, SOX3, SOX4, SOX10, STK3, CDKL5, STXBP1, SULT2A1, TAC3, TACR3, TBX2, TBX6, TBX15, CRIPTO, TGFA,
TGFBR1, TGIF1, HIRA, UFD1, WHCR, NSD2, NELFA, WNT3, WNT7A, XRCC2, ZIC2, KMT2D, ALX1, MKKS, USP9X, ARID1A, TRRAP, CDC45, OFD1, ITGA8, PTCH2, HESX1, FGF17, MTMR3, FOXH1,
PIGQ, SMC3, BUB3, LARGE1, TRIP13, EFTUD2, HS6ST1, RECQL4, NTN1, CHST3, PIGL, TBX4, POLR1C, GOSR2, GDF3, SEC24C, DEPDC5, CEP57, SEMA3E, KIAA0586, SFI1, KIAA0753, WASHC5, ARNT2, RBM8A,
AMMECR1, MED12, PQBP1, CD96, SF3B4, SEMA3A, YAP1, MAD2L2, SEMA4D, DEAF1, COLEC10, POMT1, STAMBP, ARID3B, EBP, DLL3, TBR1, STAG2, RAI1, SEPTIN9, CPLX1, MAPRE2, PRDM5, RPL35, FILIP1L,
PNKP, IQSEC2, NFASC, PLXND1, SLC35D1, EXOC6B, RPGRIP1L, SMCHD1, SPECC1L, HAAO, PIGN, FLRT3, RAD54B, NIPBL, POLR1A, VIRMA, SH2B1, C2CD3, NSMF, TCTN3, KIFBP, PHGDH, B3GAT3, FGF20, B9D1,
INTU, PGAP2, DLL1, CCDC22, UBE2T, ANKRD11, GMPPB, POMT2, PSAT1, DONSON, CDON, GMNN, WDPCP, POLR1D, PIGP, TMEM216, MBTPS2, SUFU, ADA2, FGFRL1, RIPK4, WNT4, GNB1L, IL17RD, AHI1,
MKS1, BPNT2, FANCL, RFWD3, CEP55, SETD5, FANCI, FAABTP, WDR11, MCTP2, HDAC8, KLHL7, INPP5E, FAM20C, RPGRIP1, NUP107, SALL4, TBC1D24, ARID1B, ARHGAP31, WDR35, CC2D2A, SHROOM3, ZSWIM6, FANCM,
SHTN1, EPG5, TRPV4, PROK2, PIEZO2, XYLT1, PORCN, TMEM237, CPLANE1, COLEC11, FTO, FKRP, TMEM231, PALB2, SLC25A22, CSPP1, TCTN2, GREB1L, NAA25, FRAS1, CEP290, B9D2, CYRIA, TRIM8, SPRY4,
MED25, BRIP1, SLC10A7, TMEM107, CMSS1, SLX4, MEGF10, COL25A1, ZNF469, KISS1R, HES7, PIGO, DISP1, UBL7, SLC25A21, TMEM67, SCARF2, G6PC3, OPALIN, CEP41, CHST14, B3GALT6, PROKR2, RIPPLY2, CCDC26,
B3GLCT, MESP2, SIX5, SIK1, CEP120, ESCO2, VPS13B, BMPER, ARX, ASXL1, ARID2, TAPT1, TUBB, HYLS1, JMJD1C, STAC3, TMCO4, CCDC141, LINC01091, DOK7, FAM149B1, CYP26C1, FEZF1, MYMK, GDF6,
LINC02898, ZFHX4-AS1, FSBP, LINC02476

Score below 0.1, mostly text-mined (126):
NHLH1, CALML3, PAX9, CSRP3, COTL1, BMP4, CDH1, CDKN1C, GABRB3, RPE65, UVRAG, WNT1, AXIN2, CKAP4, LEF1, CRISPLD2, MIR140, DLX5, FOXF2, IGF2, MMP3, MN1, MTHFR, TTF2, HAND2,
GREM1, WNT10A, OSR2, NAT1, NAT2, AGER, AHR, BHMT, CAT, RUNX1, CBS, CDKN1B, CYP1A2, DLX6, EPHA4, EPHB2, EPHB3, STX2, EREG, ETS1, F10, F13A1, FGF1, GAD1, LRRC32,
GLI1, GSTM1, GSTT1, PRMT1, HSPA5, HTC2, JAG2, JARID2, SMAD2, SMAD7, MEOX2, MTHFD1, MYF5, NT5E, ROR2, PDGFRB, POU3F4, MOK, RBP4, ROCK1, SAG, SC5D, SNAI1, SOD1, SPP1,
MAP3K7, TBX3, TCF7L2, TGFBR2, TIMP2, TNS1, TP53, NR2C2, WNT9B, SHOC2, IFT88, FGF16, ITM2A, NCOR1, HDAC4, WDR1, CIB1, SIX2, FAF1, KIF3A, MMRN1, PDS5B, KAT6B, RBFOX2, GTPBP4,
FOXP1, CRNKL1, FBXW7, KIF21A, NXF3, NXF2, SLC2A9, ADAMTS9, ADAMTS20, CLPTM1L, DDX59, LRMDA, TMEM54, CANT1, EVC2, SLC32A1, ZNF385B, BRWD3, AMIGO2, MIR106A, MIR146A, MIR133B, MIR374A, LINC01672, MIR4680,
LOC102724560

UMLS: C0008925
